Organism: Mus musculus
Source: singleCellBase
Tissue: Fat

Markers, PMID 30283141 (3):
Cd4, Cd3g, Cd8a

Cell type: T cells, Fat
Papers: Single-cell transcriptomics of 20 Mouse organs creates a Tabula Muris
